# pilus tip

Organism: Escherichia coli K-12
Source: Gene Ontology annotations
Aspect: cellular component
Evidence codes: IPI physical interaction

The pointed extremity furthest from the cell of a pilus.

Genes annotated directly (3):
- fimF (type 1 fimbriae minor subunit FimF): located in, IPI PMID:20478255
- fimG (type 1 fimbriae minor subunit FimG): located in, IPI PMID:20478255
- fimH (type 1 fimbriae D-mannose specific adhesin): located in, IPI PMID:20478255

Complexes and other annotated entities (1):
- Fimbrial Tip Complex FimFGH: located in, IPI PMID:20478255

Identifier: GO:0009419
Synonyms: fimbrial tip
Parent terms: is a cellular anatomical structure; part of pilus
